Organism: Homo sapiens
Source: ChEA3 tissue library, hematopoietic
Content: genes co-expressed with the factor in samples of this tissue

Co-expressed genes (300):
RP11-19H6.1, AARS1P1, CYP2A13, C10orf120, TRAPPC2P7, RP11-1299A16.1, RP11-157B13.13, RP11-157B13.3, RP11-296L22.7, USP9YP26, RP11-11N6.1, DEFB126, FBXO47, OR6C69P, PARPBP, CTD-2060F24.1, RP11-497J7.4, RP11-371E8.2, KRT18P7, FAM90A28P, SUN5, AC006548.26, AK3P4, DST, AC006499.7,
NANOGNBP2, TRMT112P4, IFNA14, COX17P1, ADCY10, PRELID3BP3, OR6C68, SELENOV, RP11-967K21.2, UGT2B29P, RP11-355I22.8, NXNL1, OR4L1, AC011043.2, AC011841.1, FKBP1AP2, MIX23P2, CNN2P8, KRT18P55, MASP2, LIPK, IL17A, ZMAT4, LL22NC03-123E1.5, RPL23AP80,
CTD-2230M5.3, RPS26P5, MROH2A, RBM22P3, RESP18, TRBV6-2, RP11-240E2.2, RP11-160H12.3, AP4E1, RP11-317P15.6, EFCAB13, MYH4, RPL17P35, RP11-98E6.1, IFNA7, OR4A13P, CTC-498M16.3, KRT8P2, NBEAL1, CTD-2011G17.1, SFTPA2, UNC93B3, RP13-395E19.2, OR13D2P, CAMK1,
MYH11, TRAV8-6, STRA8, AC002486.2, OR2B3, NTN3, RNF148, RP11-269G24.7, SRPX2, TM4SF5, FRG2JP, HSD17B2, CTA-298G8.2, DIP2C-AS1, HNRNPA1P72, RP11-274B18.3, EIF4A1P1, GRAMD4P4, OR6C3, RP11-744K17.3, CNN2P10, FYB2, AC093724.2, DEFB4B, OFD1P6Y,
OR5H8, ZNF396, NKX2-4, RPL32P26, THSD4, NHSL1, CTRB2, MARK2P13, OR10R1P, LSM3P2, CACNG8, SHCBP1L, TSPY14P, UNGP1, PTGES3P1, MED6, TRAV29DV5, IFNA10, AC114812.9, RP11-121C6.4, PRAMEF9, RP11-17M15.4, PNPLA5, MIGA1, RAB10,
CLRN1, SLCO1A2, AKR1B1P7, ERVMER34-1, DIMT1, ZNF571, RBBP8NL, SERAC1, RP11-350J20.9, RP1-130L23.1, TIGD6, RP1-27O5.3, RP11-681L4.2, FBXO31, RP11-73B8.2, MYOCD, RP11-369K17.2, ECT2L, KRT76, SCN11A, RPS7P6, TFPI, NME1P1, OR4K16P, RP11-767L7.2,
RP4-635E18.9, CDC42EP3P1, CPXM2, SEC14L3, DAW1, RNASEH1P2, OR6C65, RP3-449O17.1, TRIM51CP, ZNF767P, RP11-120I21.3, USP9YP36, CHAF1B, ZNG1A, ZC3H12D, STK17A, HNRNPA1P1, IFNA13, OR9A1P, IL1RAP, FSCB, COP1P1, CYP2C9, MTND2P19, OR6K2,
SLC5A4, MYH13, C2orf81, NBPF15, UGT2B7, FUNDC2P3, CMC2, HHAT, MOSPD2, FLRT2, ZFYVE28, RP11-325O24.2, C8orf34, SSMEM1, SLC35D2, TMEM212, SLC5A8, RP11-643N23.1, KRTAP24-1, LTO1, TNFRSF21, KIF2A, IGKV2-14, NEBL, KRT18P6,
SERP2, ZNF560, RTEL1P1, RP11-48O20.5, TCP10L3, SERPINB4, FAM106A, RYR2, DCTN3, SYPL2, RP11-424E7.3, VGLL3, NIT1, TBC1D28, PPP2R3B, TEX36, ZDHHC13, PPIL6, CEMIP2, SLC22A14, RP11-666F17.2, ENPP7P7, FAM181B, RARRES2P8, HAUS8,
DOC2A, PKD1, RP11-451H23.2, AC073464.11, PMS1, NEGR1, SMARCA2, KCNV2, DET1, HACD3, FTH1P21, RP11-463M14.1, RP11-551L14.4, SLC35E3, KCNA7, SCD5, ANKS4B, PPARD, TAS1R1, CTD-2245F17.3, RP11-468N14.09, PCDH15, STMP1, RPS4XP5, CSPG4P12,
PCSK5, GALR1, PSG8, PSMC1P4, OR10J1, LACTBL1, ELMOD1, ATG3P1, AC132008.1, RP11-354K4.1, C1QL1P1, UVRAG, SLC25A30, RP11-536C10.3, PIMREG, EPS15P1, SLC7A9, BEST1, CTD-2571L23.9, PDE6C, RP11-281O15.5, FCRL3, THAP6, GUCA1B, RP11-395I6.1,
TRAV4, PRLHR, RP11-432M8.1, RP11-129H15.4, OR2J3, ARPC5, CA10, MTND5P16, RP11-342F17.2, VMA12, RPH3A, WARS2P1, ATP8A2P1, SLIT3, KCNH6, FAM76A, NELFCD, PPIP5K1, MBL2, NSUN4, OR4A6P, TRAV13-1, SBSPON, TJP1, CDH6

Transcription factor: FAM170A (family with sequence similarity 170 member A)
